Gene set: NCI-H1838
Species: Homo sapiens
Database: Harmonizome dataset GDSC Cell Line Gene Expression Profiles
Description: disease: adenocarcinoma; non-small cell lung cancer (Cell Line Ontology, CLO_0008023)
Set type: cell line
Association: gene-cell line associations by differential expression of gene across cell lines
Measurement: gene expression by microarray

High expression (160):
SFTPB, ZDHHC4, MRM2, MMUT, INTS1, MPRIP, LPCAT1, CEP250, RAB33B, SNAPC1, ATP10A, EIF2AK1, SPINK2, NDUFC1, TMEM156, TMEM106B, METTL3, SLCO2A1, ACIN1, WIPI2, AP5Z1, GATB, RNF216, NUP43, SLC4A1AP,
RASL12, VDAC3, NDUFS2, TSR1, TVP23B, SEMA4F, GNAL, MTX1, RAB5C, POLB, SLC25A44, CIB1, SEC61G, LRP5L, FBXL18, FNTA, ATP11A, RPA3, ACAT1, ACO1, JMJD6, CUL5, IFT57, VPS54, RORA,
PDZD7, SPA17, ARR3, CDS2, GLRB, CDH9, PIGL, CEP72, BBS10, DNAAF5, MAP3K9, SLC6A3, RTEL1, RHBG, SPTB, TUBG2, FLII, ZSCAN12, PRPF8, COL4A3, PCGF1, PPID, ABCA7, ADARB2, DGKD,
MRPL33, NEK1, HRH1, ELAC2, GINS4, TRPV1, CPN2, VEGFA, UBE3B, PRCP, UBE2C, LMO3, CLOCK, ERH, NKX2-1, SLC35F2, NF2, SUN1, GALNT6, COXFA4, KAT6A, TIPARP, PDGFRL, QSOX1, AP3D1,
POLR2B, ATF6, TMF1, ADGRF5, LMAN2L, DBF4B, PAICS, APLP2, PON3, RAPGEF2, IKBKB, BRDT, SCRIB, NUBPL, PGC, SNX27, KLHL2, CENPQ, SCEL, IRS1, CIB2, RAB11FIP1, MON2, GGA3, TBC1D9,
LRRC20, FLNC, PROS1, MYO19, STATH, DECR2, ATPAF2, SORT1, DGKB, KDM4D, LZTS3, GLS, MIER2, COASY, MICALL2, CDKL1, ESS2, GNLY, CLDN10, TOP1, CYTH3, ADPGK, TMEM109, LACTB2, C1GALT1,
ATG14, MYBL1, CALM2, EGFR, IL33R, TRA2A, RNF167, RBPJL, EXOC1, FOXK2

Low expression (105):
HMGB2, API5, GALNT7, SAP30, BACH1, SLC38A1, ZNF767P, SAR1A, YOD1, TTC17, RBBP4, TNFSF10, DARS1, ADI1, WHR1, PLAAT1, H2AC25, DNAJB6, PAK3, SCAF11, KCNS1, SLC38A2, CCNT2, TAF1, PLAA,
DNAJC24, UBXN4, HNRNPH3, GSTP1, NECAB2, CASP9, GPR137B, NEIL3, POGLUT2, RAB40A, PPP1R11, ODAD2, UBA6, RNASEH1, GCM2, GAP43, HBE1, SLC12A1, GDI2, PARP11, CYBB, ELP4, EIF3I, CRNKL1, ZNF24,
BTNL3, NKX3-2, PLAGL1, AKR1A1, ZNF701, CHI3L2, POU2F2, ANKHD1, IL24, H4C1, MMP2, AADAC, NUDT2, GNAO1, SLC35H1, SUV39H2, SLC10A2, PAH, PIK3C3, MRPL18, ORC4, FAM76A, UAP1L1, ETF1, SCN11A,
MVD, ATF6B, QSER1, APIP, MAGEB2, ACOT9, ELL, PPP3CB, POU4F1, DNAJC15, NACA, TRIB2, HOXB7, PCSK5, AR, RYR1, SETX, GARRE1, CEND1, COLEC10, RAB36, GLI3, CHST1, HP1BP3, OMG,
CLINT1, B3GAT1, CHRNA4, RALGAPB, ZNF473
